# SNU387 LIVER

Organism: Homo sapiens
Source: Enrichr library Cancer Cell Line Encyclopedia
Set type: genes highly expressed in a cancer cell line relative to other lines
Resource: https://portals.broadinstitute.org/ccle/home

Genes (76):
- NDUFS8 (NADH:ubiquinone oxidoreductase core subunit S8)
- STARD6 (StAR related lipid transfer domain containing 6)
- FPR1 (formyl peptide receptor 1)
- LINC01711 (long independently transcribed non-coding RNA 1711)
- LOC255130
- LOC100506870
- SLC6A7 (solute carrier family 6 member 7)
- COXFA4L2 (cytochrome c oxidase hypoxia associated subunit FA4L2)
- LOC284080
- VAPA (VAMP associated protein A)
- HJV (hemojuvelin BMP co-receptor)
- FOXS1 (forkhead box S1)
- APCDD1L (APC down-regulated 1 like)
- PPP1CA (protein phosphatase 1 catalytic subunit alpha)
- LOC100506413
- C11orf24 (chromosome 11 open reading frame 24)
- YIF1A (Yip1 interacting factor homolog A, membrane trafficking protein)
- RCE1 (Ras converting CAAX endopeptidase 1)
- RUNX2 (RUNX family transcription factor 2)
- AIP (AHR interacting HSP90 co-chaperone)
- RAB1B (RAB1B, member RAS oncogene family)
- POLD4 (DNA polymerase delta 4, accessory subunit)
- MROCKI (MARCKS cis regulating lncRNA promoter of cytokines and inflammation)
- RARRES2 (retinoic acid receptor responder 2)
- LINC00410 (long independently transcribed non-coding RNA 410)
- DPP3 (dipeptidyl peptidase 3)
- CPT1A (carnitine palmitoyltransferase 1A)
- LRFN4 (leucine rich repeat and fibronectin type III domain containing 4)
- KDM2A (lysine demethylase 2A)
- SNAI1 (snail family transcriptional repressor 1)
- CCS (copper chaperone for superoxide dismutase)
- LOC100130452 (uncharacterized LOC100130452)
- KLRD1 (killer cell lectin like receptor D1)
- PELI3 (pellino E3 ubiquitin protein ligase family member 3)
- ATP6V1G3 (ATPase H+ transporting V1 subunit G3)
- FDCSP (follicular dendritic cell secreted protein)
- CXCL12 (C-X-C motif chemokine ligand 12)
- P4HA3 (prolyl 4-hydroxylase subunit alpha 3)
- WFDC6 (WAP four-disulfide core domain 6)
- LOC283050
- BBS1 (Bardet-Biedl syndrome 1)
- SLC22A3 (solute carrier family 22 member 3)
- PLXNA4 (plexin A4)
- PPP6R3 (protein phosphatase 6 regulatory subunit 3)
- MYLK2 (myosin light chain kinase 2)
- TMEM255B (transmembrane protein 255B)
- NDUFV1 (NADH:ubiquinone oxidoreductase core subunit V1)
- RAD9A (RAD9 checkpoint clamp component A)
- LTO1 (LTO1 maturation factor of ABCE1)
- FPR2 (formyl peptide receptor 2)
- CA3 (carbonic anhydrase 3)
- LCE3D (late cornified envelope 3D)
- CDK2AP2 (cyclin dependent kinase 2 associated protein 2)
- RBSN (rabenosyn, RAB effector)
- BRMS1 (BRMS1 transcriptional repressor and anoikis regulator)
- PKDREJ (polycystin family receptor for egg jelly)
- CSF1R (colony stimulating factor 1 receptor)
- ANKRD13D (ankyrin repeat domain 13D)
- CHI3L1 (chitinase 3 like 1)
- ANGPTL2 (angiopoietin like 2)
- CLCF1 (cardiotrophin like cytokine factor 1)
- LOC283914
- HAPLN1 (hyaluronan and proteoglycan link protein 1)
- RPS6KB2 (ribosomal protein S6 kinase B2)
- KMT5B (lysine methyltransferase 5B)
- RIN1 (Ras and Rab interactor 1)
- SPATA4 (spermatogenesis associated 4)
- SYT12 (synaptotagmin 12)
- CALHM3 (calcium homeostasis modulator 3)
- LOC149773
- EPYC (epiphycan)
- ZDHHC24 (zDHHC palmitoyltransferase 24)
- GPR31 (G protein-coupled receptor 31)
- LINC01561 (long independently transcribed non-coding RNA 1561)
- MAP10 (microtubule associated protein 10)
- PCDHGB5 (protocadherin gamma subfamily B, 5)
